# acetylcholine signaling pathway via muscarinic acetylcholine receptors engaging G alphai protein family

Organism: Homo sapiens
Source: Rat Genome Database Pathway Ontology annotations
Evidence codes: TAS traceable author statement

Acetylcholine signaling via receptor type M2 and M4 primarily engages G alphai protein family resulting in inhibition of adenylate cyclases and reduction of intracellular cAMP. The receptors are expressed in various areas of the brain and the cell membrane of effector tissues. A special feature is their role as autoreceptors at the presynapse of cholinergic neurons.

Genes annotated directly (4):
- GNAI2 (G protein subunit alpha i2): TAS PMID:23759942
- CHRM2 (cholinergic receptor muscarinic 2): TAS PMID:23841840
- GNAI1 (G protein subunit alpha i1): TAS PMID:23759942
- CHRM4 (cholinergic receptor muscarinic 4): TAS PMID:23841840

Identifier: PW:0000856
Parent terms: is a acetylcholine signaling pathway via muscarinic acetylcholine receptor
